Organism: Canis lupus familiaris
Source: Gene Ontology annotations
Aspect: molecular function
Evidence codes: IBA biological aspect of ancestor; IEA electronic annotation

Genes annotated directly (2):
- SAYSD1 (SAYSVFN motif domain containing 1): enables, IBA; IEA
- DDRGK1 (DDRGK domain containing 1): enables, IEA

GO term: UFM1-modified protein reader activity
A molecular adaptor recognizes and binds a target protein containing a UFM1 modification and brings the target protein into contact with another protein to allow those proteins to function in a coordinated way.
Identifier: GO:0141185
Synonyms: UFM1 modified protein reader activity; UFM1-dependent protein binding
Parent terms: is a ubiquitin-like protein reader activity
